SAFB (scaffold attachment factor B)
Homo sapiens, ChEA3 tissue library, lymphatic

Content: genes co-expressed with the factor in samples of this tissue

Co-expressed genes (300):
SF3B2, LOC102724594, CNOT3, PMF1-BGLAP, KRI1, DDX23, NAP1L1, NCOA5, INO80B, ANP32B, MYBPC2, TMEM255A, CLASRP, SUGP1, STX4, PTPRO, ZNF202, NOAZFP, MTMR14, TFAP4, DAZAP1, MBD2, RBM34, ILKAP, RPL28,
RPS16, FUBP1, ANKZF1, EFHB, ARPC4-TTLL3, CNTROB, FUS, ZNF182, TCOF1, PYCR2, ZNF143, AATF, CHERP, THRAP3, CHD3, PSMC3IP, XRCC1, LDB1, VASP, GRIPAP1, UBTF, CCAR2, HAUS8, RP11-296A16.1, SLC4A1AP,
AUP1, CETN3, CIRSR, PRCC, PPAN, TJAP1, CNGB1, LRRC23, PABPN1L, NCAPH2, TFCP2, SAAL1, PRMT1, EIF2D, UPF2, IGHV5-51, TERF2, CEP131, USP39, TRAPPC1, ACAP1, AIMP1, RP11-730G20.2, ANXA11, TRAV16,
EPO, SAFB2, RP5-874C20.8, VAV1, MYL2, RP11-497J7.2, MAP7D1, PPP1R3F, ASIP, SPMIP6, CASC3, PFN4, DEFB124, RANGAP1, TH, AMPD1, INMT-MINDY4, TMCO6, AKAP8, GFAP, RNF167, ACHE, FRMPD4, IGLV8-61, CARMIL3,
RASGEF1C, ZNF653, ALKBH2, RXFP1, CCDC154, S100A6, CCDC124, MIOS, TRA2A, SYN1, FAIM2, MED24, RP11-146E13.5, LYG1, XPNPEP2, PTPRN, ZCWPW1, RNF220, MCF2, PAF1, TNNI2, DDX41, PARP6, RP11-578F21.6, UNC45B,
PTPN23, CHD4, TFPT, TRAV8-2, PPP6R1, CAPZB, S100A9, TFAP2E, TUBB4A, PLCG1, FUBP3, PSD, SGSM3, AC007192.4, PGC, SLN, PRPH, ACTR5, ATP5MF-PTCD1, RUFY1, HDAC1, GRIK5, XAB2, ZNF212, PABPN1,
TOP1MT, ZNF833P, AC008074.1, PRDX5, PDE6B, FGF16, TLE5, MYF6, PRPF3, CFAP46, SART3, GLYATL2, LPCAT4, HNRNPA2B1, ZNF576, ILDR1, WASHC3, CTCF, UBE2M, CD81, ZNF18, CXXC1, SSRP1, KCNQ4, TNNT2,
P2RX5, ADAMDEC1, KLHL30, RNF130, TEX264, PDCD7, IRX6, E2F5, C3, SPSB4, PPP1R21, RP11-343C2.11, TREM2, MAP1LC3C, NFX1, ACIN1, ARHGAP25, IRF3, CCDC61, HNRNPUL2-BSCL2, SORCS1, TAF15, KDM1B, SRRT, HNRNPM,
MTIF3, SNAPC4, THYN1, ZNF335, PCYT1B, TNNI1, DDX24, DERL3, NHEJ1, SEC62, ACP5, KHDRBS1, MKX, HCN2, MREG, TAB1, PES1, MUTYH, HMGN5, AC002985.3, CIZ1, TRIM9, TACC3, EVL, CTD-2369P2.10,
RARRES2, LGALS12, PSME1, CORO2B, GRIN2C, ATOX1, DRC10, FCN3, TMIGD3, TCF3, EIF5B, ZNF777, CEP63, NAT9, SH3GL1P3, LRRC56, USP11, DBF4B, RNF25, ZNF34, RP11-762I7.5, BCCIP, ATP6V0C, NRBP1, TRIM63,
MAT2B, ENO3, TSLIG2, ADGRB3, GRIP1, ARHGAP44, LA16C-60H5.7, RASGRP2, EBF3, BEGAIN, ZNF101, NAT10, ZNF76, PPIB, TDRD3, ZBTB17, ILF3, KAT8, PTCD3, CDK5RAP1, ACTN2, AQP11, OPTN, SCAF4, GTF2F1,
THOC5, TRIP4, ARPC5L, INTS14, HNRNPA1, ANP32A, BSPRY, HTRA2, IFT27, METTL9, RP11-793H13.10, TMEM59, RECQL5, GET3, INTS8, LGI2, ZNF461, SMARCA4, POLR3D, PTOV1, LRRC24, HDDC2, RP1-130H16.18, ARHGAP30, BST2
